Organism: Homo sapiens
Source: DisGeNET, curated associations
Class: Disease or Syndrome

Associated genes (110):
- ADRB1 (adrenoceptor beta 1): score 0.60; CTD; 5 papers
- GRK2 (G protein-coupled receptor kinase 2): score 0.60; CTD; 1 papers
- AGT (angiotensinogen): score 0.60; CTD; 3 papers
- AGTR1 (angiotensin II receptor type 1): score 0.60; CTD; 3 papers
- ATP2A2 (ATPase sarcoplasmic/endoplasmic reticulum Ca2+ transporting 2): score 0.60; CTD; 1 papers
- ACE (angiotensin I converting enzyme): score 0.60; CTD; 1 papers
- EDN1 (endothelin 1): score 0.60; CTD; 7 papers
- HIF1A (hypoxia inducible factor 1 subunit alpha): score 0.60; CTD; 1 papers
- IL6 (interleukin 6): score 0.60; CTD; 2 papers
- NOS3 (nitric oxide synthase 3): score 0.60; CTD; 2 papers
- NPPA (natriuretic peptide A): score 0.60; CTD; 4 papers
- NPPB (natriuretic peptide B): score 0.60; CTD; 13 papers
- TNF (tumor necrosis factor): score 0.60; CTD; 5 papers
- PPARGC1A (PPARG coactivator 1 alpha): score 0.60; CTD; 2 papers
- CCL2 (C-C motif chemokine ligand 2): score 0.56; CTD; 1 papers
- HMOX1 (heme oxygenase 1): score 0.55; CTD; 1 papers
- SOD2 (superoxide dismutase 2): score 0.55; CTD; 5 papers
- MSTN (myostatin): score 0.54; CTD; 1 papers
- ADRB3 (adrenoceptor beta 3): score 0.52; CTD; 2 papers
- HTR2B (5-hydroxytryptamine receptor 2B): score 0.50; CTD; 1 papers
- RAC1 (Rac family small GTPase 1): score 0.50; CTD; 1 papers
- ALB (albumin): score 0.40; CTD; 1 papers
- AVP (arginine vasopressin): score 0.40; CTD; 1 papers
- CRP (C-reactive protein): score 0.40; CTD; 1 papers
- CCN2 (cellular communication network factor 2): score 0.40; CTD; 1 papers
- EDNRA (endothelin receptor type A): score 0.40; CTD; 1 papers
- GCG (glucagon): score 0.40; CTD; 1 papers
- NRG1 (neuregulin 1): score 0.40; CTD; 1 papers
- IL1B (interleukin 1 beta): score 0.40; CTD; 1 papers
- NR3C2 (nuclear receptor subfamily 3 group C member 2): score 0.40; CTD; 2 papers
- PIK3CG (phosphatidylinositol-4,5-bisphosphate 3-kinase catalytic subunit gamma): score 0.40; CTD; 1 papers
- PTH (parathyroid hormone): score 0.40; CTD; 1 papers
- REN (renin): score 0.40; CTD; 3 papers
- VEGFA (vascular endothelial growth factor A): score 0.40; CTD; 2 papers
- ADIPOQ (adiponectin, C1Q and collagen domain containing): score 0.40; CTD; 2 papers
- GDF15 (growth differentiation factor 15): score 0.40; CTD; 1 papers
- PPARG (peroxisome proliferator activated receptor gamma): score 0.38; CTD; 1 papers
- PPP1R1A (protein phosphatase 1 regulatory inhibitor subunit 1A): score 0.38; CTD; 1 papers
- SIRT1 (sirtuin 1): score 0.38; CTD; 1 papers
- ADRA2C (adrenoceptor alpha 2C): score 0.37; CTD; 1 papers
- CYBB (cytochrome b-245 beta chain): score 0.37; CTD; 1 papers
- NFE2L2 (NFE2 like bZIP transcription factor 2): score 0.37; CTD; 1 papers
- PTGS2 (prostaglandin-endoperoxide synthase 2): score 0.37; CTD; 1 papers
- SLC9A1 (solute carrier family 9 member A1): score 0.36; CTD; 1 papers
- TNFRSF1A (TNF receptor superfamily member 1A): score 0.36; CTD; 1 papers
- NOX4 (NADPH oxidase 4): score 0.36; CTD; 1 papers
- UCN2 (urocortin 2): score 0.36; CTD; 1 papers
- NOS2 (nitric oxide synthase 2): score 0.35; CTD; 1 papers
- SERPINE1 (serpin family E member 1): score 0.35; CTD; 1 papers
- PON1 (paraoxonase 1): score 0.35; CTD; 1 papers
- PRL (prolactin): score 0.35; CTD; 1 papers
- EDNRB (endothelin receptor type B): score 0.34; CTD; 1 papers
- VWF (von Willebrand factor): score 0.34; CTD; 1 papers
- PEBP1 (phosphatidylethanolamine binding protein 1): score 0.33; CTD; 1 papers
- TLR2 (toll like receptor 2): score 0.33; CTD; 1 papers
- RETN (resistin): score 0.33; CTD; 1 papers
- AVPR2 (arginine vasopressin receptor 2): score 0.32; CTD; 1 papers
- CS (citrate synthase): score 0.32; CTD; 1 papers
- CSF2 (colony stimulating factor 2): score 0.32; CTD; 1 papers
- EPHX2 (epoxide hydrolase 2): score 0.32; CTD; 1 papers
- GSK3B (glycogen synthase kinase 3 beta): score 0.32; CTD; 1 papers
- IFNG (interferon gamma): score 0.32; CTD; 2 papers
- CXCL8 (C-X-C motif chemokine ligand 8): score 0.32; CTD; 1 papers
- NPR1 (natriuretic peptide receptor 1): score 0.32; CTD; 1 papers
- OLR1 (oxidized low density lipoprotein receptor 1): score 0.32; CTD; 1 papers
- POMC (proopiomelanocortin): score 0.32; CTD; 2 papers
- RBP4 (retinol binding protein 4): score 0.32; CTD; 1 papers
- XDH (xanthine dehydrogenase): score 0.32; CTD; 1 papers
- ACACA (acetyl-CoA carboxylase alpha): score 0.31; CTD; 1 papers
- ACADS (acyl-CoA dehydrogenase short chain): score 0.31; CTD; 1 papers
- CAT (catalase): score 0.31; CTD; 1 papers
- CSF3 (colony stimulating factor 3): score 0.31; CTD; 1 papers
- CFD (complement factor D): score 0.31; CTD; 1 papers
- GATM (glycine amidinotransferase): score 0.31; CTD; 1 papers
- SOD3 (superoxide dismutase 3): score 0.31; CTD; 1 papers
- TNNT2 (troponin T2, cardiac type): score 0.31; CTD; 2 papers
- UCP1 (uncoupling protein 1): score 0.31; CTD; 1 papers
- NRIP1 (nuclear receptor interacting protein 1): score 0.31; CTD; 1 papers
- HAND2 (heart and neural crest derivatives expressed 2): score 0.31; CTD; 1 papers
- ROCK2 (Rho associated coiled-coil containing protein kinase 2): score 0.31; CTD; 1 papers
- ACLY (ATP citrate lyase): score 0.30; CTD; 1 papers
- APCS (amyloid P component, serum): score 0.30; CTD; 1 papers
- APOC1 (apolipoprotein C1): score 0.30; CTD; 1 papers
- ATP1A3 (ATPase Na+/K+ transporting subunit alpha 3): score 0.30; CTD; 1 papers
- ATP2A1 (ATPase sarcoplasmic/endoplasmic reticulum Ca2+ transporting 1): score 0.30; CTD; 1 papers
- CIDEA (cell death inducing DFFA like effector a): score 0.30; CTD; 1 papers
- FASN (fatty acid synthase): score 0.30; CTD; 1 papers
- GPX4 (glutathione peroxidase 4): score 0.30; CTD; 1 papers
- CXCL2 (C-X-C motif chemokine ligand 2): score 0.30; CTD; 1 papers
- HSPB1 (heat shock protein family B (small) member 1): score 0.30; CTD; 1 papers
- INS (insulin): score 0.30; CTD; 1 papers
- ITGB1 (integrin subunit beta 1): score 0.30; CTD; 1 papers
- PCK1 (phosphoenolpyruvate carboxykinase 1): score 0.30; CTD; 1 papers
- PDGFRA (platelet derived growth factor receptor alpha): score 0.30; CTD; 1 papers
- PDPK1 (3-phosphoinositide dependent protein kinase 1): score 0.30; CTD; 1 papers
- PLAT (plasminogen activator, tissue type): score 0.30; CTD; 1 papers
- PRKAR2B (protein kinase cAMP-dependent type II regulatory subunit beta): score 0.30; CTD; 1 papers
- MAP2K7 (mitogen-activated protein kinase kinase 7): score 0.30; CTD; 1 papers
- PTGS1 (prostaglandin-endoperoxide synthase 1): score 0.30; CTD; 1 papers
- SOD1 (superoxide dismutase 1): score 0.30; CTD; 1 papers
- SOX4 (SRY-box transcription factor 4): score 0.30; CTD; 1 papers
- FBLN5 (fibulin 5): score 0.30; CTD; 1 papers
- DSTN (destrin, actin depolymerizing factor): score 0.30; CTD; 1 papers
- BAMBI (BMP and activin membrane bound inhibitor): score 0.30; CTD; 1 papers
- NOX1 (NADPH oxidase 1): score 0.30; CTD; 1 papers
- GHRL (ghrelin and obestatin prepropeptide): score 0.30; CTD; 1 papers
- TBX20 (T-box transcription factor 20): score 0.30; CTD; 1 papers
- ELOVL6 (ELOVL fatty acid elongase 6): score 0.30; CTD; 1 papers
- FIP1L1 (factor interacting with PAPOLA and CPSF1): score 0.30; CTD; 1 papers
- KAT8 (lysine acetyltransferase 8): score 0.30; CTD; 1 papers

Disease: Heart failure
UMLS: C0018801
